Organism: Mus musculus
Source: miEAA, miRWalk GO mature

microRNAs (3):
mmu-miR-149-5p, mmu-miR-223-3p, mmu-miR-758-3p

microRNA set: GO0005964 phosphorylase kinase complex
